Transcription factor: GATA1 (GATA binding protein 1)
Species: Homo sapiens
Database: TransmiR v3, literature

Activated microRNAs (14):
- hsa-mir-138-2: PMID 23208504
- hsa-mir-144: PMID 18303114
- hsa-mir-146b: PMID 24982425
- hsa-mir-148a: PMID 25277193
- hsa-mir-196b: PMID 24608802
- hsa-mir-210: K562, Luciferase reporter assay; PMID 34109429
- hsa-mir-23a: PMID 23420868, 24049083
- hsa-mir-24-2: PMID 24049083
- hsa-mir-27a: PMID 24049083
- hsa-mir-361: PMID 23420868
- hsa-mir-431: PMID 23420868
- hsa-mir-451: PMID 18303114
- hsa-mir-885: A-498, ChIP; PMID 32783497
- hsa-mir-889: PMID 23420868
